Set: TRIM23
Species: Homo sapiens
Database: Harmonizome dataset Pathway Commons Protein-Protein Interactions
Description: tripartite motif containing 23. The protein encoded by this gene is a member of the tripartite motif (TRIM) family. The TRIM motif includes three zinc-binding domains, a RING, a B-box type 1 and a B-box type 2, and a coiled-coil region. This protein is also a member of the ADP ribosylation factor family of guanine nucleotide-binding family of proteins. Its carboxy terminus contains an ADP-ribosylation factor domain and a guanine nucleotide binding site, while the amino terminus contains a GTPase activating protein domain which acts on the guanine nucleotide binding site. The protein localizes to lysosomes and the Golgi apparatus. It plays a role in the formation of intracellular transport vesicles, their movement from one compartment to another, and phopholipase D activation. Three alternatively spliced transcript variants for this gene have been described. [provided by RefSeq, Jul 2008] (NCBI Entrez Gene Database, 373)
Link: http://www.ncbi.nlm.nih.gov/gene/373
Set type: interacting protein
Association: protein-protein associations from low-throughput or high-throughput protein-protein interaction data
Measurement: association by data aggregation

Genes (254):
ABCC3, ABHD16A, ACADS, ACER3, ACO2, ACTG1, ACTG2, ADGRF5, AFG3L2, AGPAT5, AGR2, AHCTF1, AIFM1, AKAP8, AKTIP, ALB, ALDOA, ALPI, ANXA2, ANXA6, APRT, ARAF, ARF6, ARNT2, ASS1,
ATAD3A, ATP1A1, ATP2A2, ATXN7, BAG1, BAZ2B, BRME1, CAB39L, CAPN5, CCDC9, CEBPZ, CKAP4, CKB, CLASP1, CLIC1, COPA, COX5B, CPT1A, CTNNA1, CTNNB1, CTSB, CUTA, CYTH1, CYTH2, DDB1,
DDX21, DDX41, DDX47, DEPP1, DES, DHCR7, DHX33, DHX9, DOCK8, E2F3, EEF1A1, EEF1G, EEF2, EFTUD2, EIF2A, ELP6, ENOX2, EXOC3, FBXO32, FCGBP, FHIT, FLAD1, FLNB, FLNC, FXR2,
GABARAP, GEM, GGA2, GPAM, GPD2, GPSM1, GSTP1, GTPBP2, HADHA, HELLS, HLTF, HNF4A, HNRNPU, HOXA1, HSD17B3, HSPA5, HSPA6, HSPA9, IGKC, IKBKG, IL20RA, IMMT, IMPA1, INTS3, INTS5,
INTS6, IQCE, ITGB1, KAT2A, KDM1A, KRT1, KRT14, KRT9, L3MBTL3, LBR, LGALS4, LMNA, LNX1, LRPPRC, MAP2K6, MATR3, MDM2, MKRN3, MLH1, MSH2, MSH6, MUC2, MYBBP1A, MYC, MYL6,
MYO1B, MYO1C, MYO6, NAT10, NCAPG, NCF4, NDFIP2, NDRG1, NDUFS1, NDUFS8, NOC2L, NOLC1, NONO, NOTCH3, NPLOC4, NRF1, NT5C3B, NUCLEOLIN, NUMA1, NUP205, NUP93, NUP98, PARP1, PARP12, PARVA,
PCLO, PGAP1, PITX1, PLPP2, PMM1, PMS2, POLG, POLI, POM121, PRKDC, PSMA1, PTGDS, PTP4A2, PTPRH, RAB13, RAD18, RAD23B, RAPGEFL1, RB1, RBSN, RFC1, RHOT1, RHOT2, RIBC2, RNF126,
RNF32, RNF34, RPS16, RPS2, RPS27L, RPS3, RPS5, RRBP1, SCD, SEC61A1, SELENBP1, SERPINF1, SF1, SFMBT1, SHOC2, SLC16A3, SLC25A10, SLC25A23, SLC25A3, SLC25A4, SLC25A5, SLC25A6, SLC27A4, SLC2A1, SMARCA1,
SMPD4, SP1, SPTAN1, SQSTM1, STAP2, STT3A, SUN2, TAF1, TAGLN, TCERG1, TCF7L2, TECR, TFRC, TMEM33, TMSB4X, TNXB, TPRG1L, TRAIP, TRIM27, TRIM28, TRIM29, TRIM31, TRIM32, TRIM55, TRIM6,
TROAP, TRRAP, TSG101, TXN2, UBA52, UBC, UBE2D1, UBE2D2, UBE2D3, UBE2E1, UBE2E2, UBE2H, UBE2I, UBE2U, UBOX5, USP2, USP21, VAMP8, VPS51, WRN, XRCC5, XRCC6, ZBED4, ZC3H11A, ZER1,
ZNF148, ZNF250, ZNF300, ZNF581
